Curated Gene Ontology annotations of one organism
Evidence codes: ISS sequence or structural similarity

host cell cytoplasmic vesicle (cellular component, GO:0044161)
- P89201 (Genome polyprotein): located in, ISS

Organism: Sweet potato mild mottle virus isolate Salazar
